Organism: Homo sapiens
Source: Harmonizome dataset DGIdb Drug Targets 2026
Set type: drug
Association: protein-drug associations by data aggregation and curation
Measurement: association by data aggregation

Genes (8):
AKT2 AKT3 AKT1 PTEN PRKG1 FGFR3 PIK3CA FLT3

Set: IPATASERTIB
Link: https://dgidb.org/results?searchType=drug&searchTerms=IPATASERTIB
